autosomal dominant slowed nerve conduction velocity
Homo sapiens, GenCC gene-disease validity submissions

Identifier: MONDO:0011998

Genes (1):
- ARHGEF10 (Rho guanine nucleotide exchange factor 10): limited (autosomal dominant, ClinGen) PMID:14508709 PMID:21719701; limited (unknown, Labcorp Genetics (formerly Invitae)) PMID:14058709 PMID:14508709; supportive (autosomal dominant, Orphanet) PMID:14508709; moderate (autosomal dominant, PanelApp Australia) PMID:14508709 PMID:21719701
